# TRPS1 (transcriptional repressor GATA binding 1)

Organism: Homo sapiens
Source: ChEA3 tissue library, colon
Content: genes co-expressed with the factor in samples of this tissue

Co-expressed genes (300):
STUM, ZFHX3, RPL7P1, AC090498.1, NECTIN4-AS1, SKOR2, PLEC, AL596220.1, AC093826.1, WIPF2, AL691477.1, COX6CP17, KRT7, KRTAP21-4P, RP11-804M7.2, RP1-31B8.1, RP1-203C2.4, USP17L20, CT476828.20, RP11-62G11.1, RP1-107N3.1, KSR1P1, FAM90A10, RP11-478C6.4, RP11-26C10.1,
RP11-432M8.7, RP11-630H24.4, USP17L18, OR51L1, RP11-822E23.3, RP11-351O1.3, ANKRD30BL, RP11-261B23.1, AC090154.1, HNRNPA1P10, PTMAP5, ADAM23, FLNB, RP11-613E4.5, RP11-401G5.1, TSPY24P, NECTIN4, KRTAP13-5P, RP11-517B11.6, POLR2KP2, AC131263.1, MTND2P7, RP11-642E20.5, RP11-232D9.4, DUX4L16,
HS3ST4, RP11-688D15.1, AKIRIN1P2, OR8B8, AHNAK, FTLP16, CTC-394G3.2, PTPN13, RP11-417N10.5, PTH2R, FEZF2, OR2T27, FLYWCH1P1, C1QL1P1, RP11-797H7.6, AC100821.1, RP11-272M24.2, GPR78, FOXO3, DUX4L19, RP11-419C19.1, RP11-648L3.1, RP11-8L8.1, RP11-432M8.12, GS1-214D18.3,
REN, OR6K6, LL22NC03-23C6.12, RP11-358N4.3, AC004824.1, AC004824.2, KRT13, OR8K3, RP11-234P3.2, S100A14, FAM90A12, CYP2C56P, AC008914.1, REXO1L6P, NRBF2P4, RP11-1152B5.1, CTB-159G17.3, BCAR1P2, PKNOX2, NKAIN1P1, OR4C9P, PGAM1P4, ELOA3P, INPP4B, AL109927.1,
MCCD1, RP11-9M16.3, PDE10A, CYP11B2, DUX4L4, RP11-548B3.3, HLA-V, AC005086.3, CTB-55P19.1, ZC3H4, RP11-2A1.1, AC018696.1, EIF1AXP1, CTC-459F4.7, AHR, SBK2, RP11-856M7.8, PPEF2, UVSSA, OR5AR1, RP11-344N17.3, FAM166AP9, TNRC6B, WBP1LP10, AL132640.1,
FANCD2OS, MEIS2, KIF2B, CIMAP1A, FABP5P4, MTND5P18, HOMER2, OR2G6, SLC8A1, AC073657.1, LPP, REPS2, RPL39P3, CTC-479C5.11, PADI1, AC007347.1, RP11-629O1.4, RP11-241F15.5, BMP15, AC006445.1, RP11-107E21.1, MYCLP2, MYH9, CH17-248H7.3, POU5F1P2,
EPPK1, RP11-539G18.1, LA16C-2F2.5, OR7E106P, HIPK3, OR2AP1, BRK1P2, DNM1P30, RPL7AP13, RP11-232D9.2, RP5-1014O16.1, GRAMD4P1, MICOS10-NBL1, KRTAP9-9, AC007312.3, DPRXP7, DUX4L8, MACF1, OR7A1P, PCMTD1, RP4-663N10.3, IGHVII-51-2, RP11-183E24.1, SEPTIN14P2, RP11-284H12.1,
ARL2BPP5, RP11-395B20.2, RP11-208C17.4, CTD-3187F8.12, RP11-640N20.5, RP11-456J20.2, NOBOX, H4C1, DHRS3, FER1L4, RPL31P56, AC062016.1, SAPCD2P1, AL645728.1, PURA, RP11-796L2.1, AC073464.6, PHKG1P4, RP11-404J24.1, VCPIP1, RP11-511I11.2, OR2V2, RIMBP3B, HSPA8P17, RP11-587P21.1,
RNASE12, FAM90A18, FAM90A19, GFRA4, RP11-13L2.1, FRMD8P1, RP11-528A4.3, CLIP1, DAPK1, BNIP3P31, NKX1-1, ABCA1, RP11-480G3.1, RP11-1094M14.1, PIK3R1, HNRNPDLP1, PHB1P17, RP11-510M2.8, OR4K17, NRSN1, RP11-478B11.2, COX6CP15, MTCO1P51, CAMK1G, OR2AT4,
HERC1, ZNF114P1, ZNF460, RP11-101K23.1, DUX4L34, TRIM60P15, XTBD1P1, FAM90A23, DUX4L20, DUX4L22, DUX4L23, DUX4L24, MTND1P21, OR5H8, ZNF734P, RP6-29D12.3, SCP2D1, OR4C1P, IGHV3-57, PPP1R26P2, RP11-402L5.2, ROCK1P1, MARK2P15, CTB-159G17.4, RP3-352A20.1,
AC010967.1, TNXB, CTB-152G17.5, OR51T1, DMD, ATF7IP, RP11-131O15.2, AC010184.1, RP11-1281K21.9, TAAR8, RP1-85D24.3, RP11-300I6.5, RNF217, AC107081.1, RP11-621H8.2, CTA-292E10.7, RPSAP50, TMTC2, RP11-50O21.1, PATE3, PLEKHM1P1, DUX4L26, OR9A1P, AKAP13, DENND4A,
CHD9, RP11-224P11.1, AP001052.1, LSAMP, AC104772.1, PRAMEF4, RP11-545G3.2, RP11-536C10.14, AC114760.1, FOSL2, AC010975.2, SUMO2P8, CTD-2616J11.15, CICP19, SNX27, RPL7AP72, SEBOX, AP001342.1, RP11-1006G14.5, RP11-476I15.6, ZNF652, HMGN2P39, RP11-347H15.6, BAZ2B, RPL12P3
